negative regulation of norepinephrine secretion
Danio rerio, Gene Ontology annotations

Any process that decreases the frequency, rate or extent of the regulated release of norepinephrine.

Identifier: GO:0010700
Parent terms: is a regulation of norepinephrine secretion; is a negative regulation of catecholamine secretion
Regulates: negatively regulates norepinephrine secretion
Aspect: biological process
Evidence codes: ISS sequence or structural similarity

Genes annotated directly (2):
- adra2a (adrenoceptor alpha 2A): involved in, ISS
- adra2c (adrenoceptor alpha 2C): involved in, ISS
